autosomal recessive cutis laxa type IID
Homo sapiens, Alliance of Genome Resources disease annotations

An autosomal recessive cutis laxa type II classic type that is characterized by generalized skin wrinkling with sparse subcutaneous fat and dysmorphic progeroid facial featuret and that has material basis in homozygous mutation in the ATP6V1A gene on chromosome 3q13.

Identifier: DOID:0070129
Synonyms: ARCL2D; AUTOSOMAL RECESSIVE CUTIS LAXA TYPE 2D
Parent terms: is a autosomal recessive cutis laxa type II classic type
Evidence codes: IAGP association of genotype and phenotype

Associated genes (1):
- ATP6V1A (ATPase H+ transporting V1 subunit A): implicated, IAGP
